microRNA set: positive regulation of spontaneous neurotransmitter secretion (GO:1904050)
Species: Mus musculus
Database: miEAA, GO Annotations indirect mature

microRNAs (3):
mmu-miR-466i-3p, mmu-miR-329-3p, mmu-miR-362-3p
